CREB3L3 (cAMP responsive element binding protein 3 like 3)
Homo sapiens, ChEA3 tissue library, breast

Content: genes co-expressed with the factor in samples of this tissue

Co-expressed genes (300):
KNG1, VTN, RP11-468N14.3, APOA1, APOC3, GC, SERPINC1, RP4-608O15.3, TTR, AHSG, ALB, APOH, ALDOB, CFHR2, APOA5, SLC22A7, APOB, AFM, ADH1A, BAAT, F13B, ITIH2, SLC2A2, ANGPTL3, APCS,
CFHR5, CPB2, C9, F11, FGL1, HAO1, PAH, SLCO1B1, FETUB, MTND4P20, C8A, MBL2, CYP3A4, SLC22A1, CYP2C8, APOA4, C8B, AMBP, GSTA2, SERPIND1, HAO2, PRAP1, KLKB1, MAT1A, FGA,
CYP2E1, C4BPA, F2, UGT2B10, UGT1A9, UGT1A4, G6PC1, PLG, HSD17B6, SERPINA7, OTC, ITIH1, AKR1C4, AGXT, NR1H4, CPN1, SLC25A47, CYP2C18, ASPDH, ITIH3, CFHR4, CYP1A2, SLC38A4, RP1-81D8.4, BHMT,
ITIH4, AC254560.1, DPYS, ADH6, MTTP, FTCD, SLC17A1, IGFALS, C6, PROC, UGT2B7, GDF2, CYP4A11, FABP1, HABP2, AADAC, HRG, ADH1C, ACOT12, PLGLA, RTP3, SERPINF2, F9, CRYAA, GCGR,
APOA2, HGFAC, ASGR2, APOF, CYP2C9, INHBC, TFR2, FGG, SDS, FGB, SLC10A1, HP, CYP4A22, SRD5A2, SERPINA11, HPX, CH507-152C13.3, CFHR3, SARDH, A1CF, CYP2D6, PCK1, RP11-407N17.3, C3P1, SLC6A1,
PON1, GYS2, ADH4, ETNPPL, CYP8B1, ABCG8, ABCB4, ACSM5, HJV, OIT3, FYTTD1P1, PLGLB2, SULT2A1, CFHR1, HAL, ORM1, TDO2, TMPRSS6, PROZ, F12, PKLR, C5, DMGDH, CYP2A13, UGT1A3,
AC009963.3, SLC17A2, RP11-445P17.6, ANGPTL6, SLC38A3, APOM, HPR, PIPOX, GNMT, HAAO, RP11-400G3.5, ALDH8A1, APOC4-APOC2, ABCB11, SERPINA4, A1BG, CLDN2, SLC39A5, IGFBP1, SLC28A1, ENPP7, CYP4F2, SMLR1, TM4SF5, MOGAT2,
CYP2C19, UGT2B27P, NR1I2, F5, GBA3, ACMSD, SAA4, KHK, AGXT2, FCN3, GJB1, UGT2B15, CLRN3, TTPA, RBP4, MASP2, UROC1, PZP, MASP1, EHHADH, ARG1, GLYAT, KRT17P8, CTD-2114J12.1, UGT2A3,
GLYATL1, CYP2B6, APOC2, HSD11B1, OGDHL, F10, GLYCTK, TM6SF2, KDM8, AGT, HNF4A, HYAL1, APOC4, FAM151A, ZNF511-PRAP1, SHBG, CD5L, AKR1D1, UGT1A1, NEU4, RP4-669P10.19, TF, GCKR, GBP7, FMO3,
SLC6A12, DAO, CPN2, GMNC, SLC22A10, ONECUT1, UPP2, CIDEB, ORM2, GATM, RGN, PPP1R3G, RP5-966M1.6, SLCO1B3, ABCC6, C2, ACSM2B, PLA2G12B, GLS2, CPS1, PHYH, BHMT2, CYP2D7, RP11-959F10.6, SLC30A10,
FCN2, PRODH2, ABCG5, TPPP2, GPT, NR0B2, AL135787.1, SLC22A9, ACSM2A, XXBAC-BPG116M5.17, SEMA4G, TMEM82, OR10J6P, UGT2B4, ALDH1L1, CHRNA4, SHMT1, SMUG1P1, PON3, TMT1B, PBLD, F7, CYP27A1, ASL, SALL1,
CDO1, RP13-644M16.4, CTH, INS-IGF2, NAT2, SERPINA10, CFI, CYP4F3, LDHD, ACOX2, AQP9, NBPF13P, SLC27A5, C8G, MTARC2, RP11-568A7.1, UPB1, ANXA10, FXYD1, SORD2P, TM4SF4, ASGR1, ARSL, SERTM2, LRRC3
